# ciliary transition zone

Organism: Mus musculus
Source: miEAA, miRPathDB GO Cellular component mature

microRNAs (3):
mmu-miR-208a-3p, mmu-miR-208b-3p, mmu-miR-499-5p
